primary ciliary dyskinesia 44
Danio rerio, Alliance of Genome Resources disease annotations

A primary ciliary dyskinesia characterized by recurrent sinopulmonary infections, defective mucociliary clearance, short respiratory epithelial cell motile cilia with decreased motility, and absence of situs inversus that has material basis in homozygous or compound heterozygous mutation in the NEK10 gene on chromosome 3p24.1.

Identifier: DOID:0111851
Synonyms: CILD44; primary ciliary dyskinesia 44 without situs inversus
Parent terms: is a autosomal recessive disease; is a primary ciliary dyskinesia
Evidence codes: IEA electronic annotation

Associated genes (1):
- nek10 (NIMA-related kinase 10): implicated via orthology, IEA based on NEK10 (Hsa)
